Organism: Drosophila melanogaster
Source: FlyEnrichr library GO Biological Process 2018
Set type: genes annotated to a Gene Ontology biological process

Genes (16):
- melt (melted)
- Sesn (Sestrin)
- Seipin (seipin)
- Wwox (WW domain containing oxidoreductase)
- mTor (mechanistic Target of rapamycin)
- hry (hairy)
- Tsc1 (Tsc1)
- CG3226 (uncharacterized protein)
- Tl (Toll)
- Hayan (hayan)
- InR (Insulin-like receptor)
- Rheb (Ras homolog enriched in brain)
- CG5742 (uncharacterized protein)
- PGRP-LC (Peptidoglycan recognition protein LC)
- Pi3K92E (Phosphatidylinositol 3-kinase 92E)
- Lpin (Lipin)

Set: regulation of cellular metabolic process (GO:0031323)
